Gene set: KDM5B (part 4 of 4)
Species: Homo sapiens
Database: Harmonizome dataset ENCODE Transcription Factor Targets
Description: lysine (K)-specific demethylase 5B.  (NCBI Entrez Gene Database, 10765)
Link: http://www.ncbi.nlm.nih.gov/gene/10765
Set type: transcription factor
Association: target gene-transcription factor associations by binding of transcription factor near transcription start site of gene
Measurement: transcription factor DNA-binding by ChIP-seq

Genes, continued:
C16orf46 MED26 MICOS10-NBL1 ADH7 RASSF3 GOLPH3 PREPL SCNM1 C9orf85 DDX24 IARS1 CUTC DRC4 SCAMP5 KLLN CHMP2A CYP4X1 GPR88 PPARA CCSER2 OTOP2 NXNL2 GLCE GIMAP2 CAD
C1orf56 HMGXB3 KRTCAP3 LTBP4 FAM184B FAM171A2 ARRDC4 MIR503 NRM RP9 MRPS17 SELENOP ABAT NOC3L GOLGA7 MYO3B PAPOLA DAPK2 LOC401127 DCP1A ACAD10 PRH1-PRR4 ANPEP BMP8A AP3M1
SLC10A4 RTF1 NCOA3 GRIN2D ABTB2 CMC2 RAD21 MAGEF1 KIF17 MIR548AD CDA MYH11 HHIP SELENOV DCAF10 SEPTIN6 PI4K2A EPM2A ACSL4 SF3B3 IRF1 ABCC4 EBNA1BP2 H3C1 AK2
ATP2B1 SKA3 DALRD3 MYBPC3 SGK3 LOC283731 PDE10A FARSB FBF1 IMPACT PLAAT3 ADIPOR1 CDAN1 CARMIL3 MIR1258 ARMC8 MUCL3 RBMX2 EMC10 TNFRSF10A-DT HAUS7 APBB3 PNPO CCDC191 INA
AKIRIN1 EMP3 APBA1 FOXE1 CRYZL1 ERCC8 AZU1 MIR4442 E2F3 FAM185A RPRD2 RFX5 OSR1 MSX2 ALG2 FNDC5 ROGDI KLF10 DUSP26 ITPK1-AS1 LINC01816 MED12 HPS3 GDI2 CA9
AIFM2 APP MGST3 CWC15 CMC4 MELK REPS1 IFT22 LMTK3 NT5C2 CDK8 NLRC3 MMD2 EPHX2 MOCS2 ADCY3 HLCS MRPS28 LDHB ARAF JMJD7 CXCR1 TAFA2 PDZD8 FXYD1
BEND3 FHL1 CLCF1 ARSA ATP4B LPCAT4 SCP2 SIGLEC10 GTF3A FAM151B RSAD1 CIT OR9A4 NRDE2 LBX2 PEPD FAM241A CHD1L CHURC1-FNTB CDC123 MBD1 MIR4317 MIR3610 LINC00685 CLCN2
DNALI1 PDS5A MIR188 HPS5 LMAN1 RBM25 KDM1B PPP3CB EFCAB11 INSIG2 SAMTOR BIVM CANX CSAG1 H3C2 ENTPD3 MPLKIP CMTM6 RPL38 IGF2BP2 LOC100288846 COG2 AKT1 NMT2 PPP5C
PLA2G12B GPALPP1 ERI1 MAP3K1 LINC03042 MIR1181 KANK3 IL2RG POLR3G CAV3 RABL2A LRBA MIR4521 MRPL39 G3BP1 LIMA1 MEF2A GSX2 RAP1A FANCG ELF1 CYP8B1 RAD21-AS1 C21orf58 HADHB
PPP1R13B ZNF22-AS1 PQBP1 ESR2 LOC284798 FAM99B CORO7-PAM16 NCKAP1 GGACT APOBEC3D FGFBP1 NRON NXN INMT-MINDY4 BKGD MIR4508 NEK1 GMFB MINDY1 CENPBD1P MAGEH1 LACTB FASN PROC ADSL
AP3B1 OVCA2 ARHGAP24 NF1 BCL2L1 CDK19 FKBP8 ARHGAP15 LINC00311 VIRMA ATF7IP2 FANCI MAP1LC3B2 NPTX1 GRIK1-AS1 MRGBP CEBPG NFIX MARCKSL1 DENND4A MTPAP HAPSTR1 LINC00200 NID2 AACS
NKX3-2 ABCC13 KRT17 STN1 PLCG2 PCDH15 ARL6IP1 PCGF6 MCIDAS DHX8 RPL34 LAGE3 CALHM6 LIN7B FNDC3A HEPH ATXN7L1 RBMXL1 PLK1 PFN1 ABHD11 MIR632 GPR157 MIR4322 CSTPP1
FLJ30679 ADCK5 PDCD5 IMP4 CFAP97D1 CAMKK1 DNMBP LOC93432 SAP30L CCDC6 SCUBE3 OR9G1 BMS1 FARP1 HSPE1 LINGO1 HCLS1 HIPK1 PSME3 BRCA1 PDGFRB MIR4292 CIMAP1B H4C2 CFAP206
DNAJC2 FLJ37035 ABCA3 GGNBP2 KRT80 SERAC1 GJD3 EPB41L4A-AS1 H2AC19 ALG10 BRI3 POMGNT2 FAM167B PURB CNPY4 PRDM1 SDC3 PRPF19 CATSPER2P1 MXRA8 LOC338963 CD59 MPZL2 LRMDA PRX
MIR4441 KLC4 ADRB3 PPP1R21 BAGE3 LOC100630923 LINC00596 RTBDN KCNV1 MIR648 PPP1CB MIR597 DNAAF5 HABP4 MIR4655 ACTR1A PHF20 CEPT1 MTHFD2 MTSS2 LIN7A KCNA2 AKIP1 PHF8 MORN5
FAM241B EIF2S1 MXD1 MRPS35 AGO2 RBBP6 MFN2 ACSM1 FRG1BP PALS1 FBXO4 PSMG2 BFSP1 HSD3B2 EGR3 FIS1 RBM14 MAPKAPK2 CDCA7L PDS5B KRTAP5-10 KIF2A MYH16 MRPL36 FDFT1
P2RY8 ATAD2B ATG2B CFAP53 MMRN2 MCPH1 CDKN2D DLAT MGAT5 NTPCR MIR4803 ABHD4 NAT10 PCYOX1L LOC100270804 DLG4 PROSER2 SGMS2 CELF3 ENO2 CDCP2 CBR1 OR2L13 CAMK2N2 ITPA
C8G LOC389332 PAPOLG DIXDC1 NOA1 IPPK LOC100507346 MIR3148 CYP1B1-AS1 ASB9 C9orf163 FDX2 CORO1C MTIF3 FGD6 PAWR MICAL1 OR10P1 RAB19 PPP1R1A LRIG2 CIRBP-AS1 FBN3 CCDC90B IRGQ
LIPT1 MFSD6 BTN3A1 NUCKS1 NXT1 PRSS53 P2RY14 KIF18A RNF216 MNX1 GJC2 PTPA HYOU1 KLC1 DYNLT1 LOC100288911 GRIN2C FXYD2 SAP30 BORCS8-MEF2B GUCA1A FANCA HACL2 GBA2 IL36RN
PSMB4 SCMH1 MARK4 MIEF1 CNOT3 MIPOL1 ABLIM2 IDI2-AS1 RASL11A QPRT MROH7-TTC4 FGR MSI1 SLC71A1 CDC27 HERC3 MDN1 MIR424 ETNK2 LOC286367 BRAT1 NTHL1 ICAM1 CDHR3 CAPN1
LAMA2 OXGR1 MIR4304 PDGFRL PAN3-AS1 GYPC SBNO2 MTMR11 IFT88 LACTB2 ADAT3 PXDC1 MIR3184 MTHFSD FOXN3 MIR1226 COLEC12 ARHGAP40 CTSF ADARB2-AS1 FDXACB1 A4GALT ALX3 POLH CALB2
AMDHD2 FOXI1 ERGIC1 GIPC1 LBX1 PEX13 FGF2 HBE1 CPEB4 LAMA5 PPP6C ADPRHL1 MRPL28 MADD PPBP RPL27 FANCC CPEB2 KIF1B CRB3 ERLIN1 RHOJ ABCG8 LYPD3 FAM171B
RAX ARMCX2 PCNP GTF2H2C DEDD2 EPHA1 PSMA3-AS1 MIR4728 COA6 NECAP1 HMCN1 CBX2 NOL7 MROH2B NUP93 DENND2C LY6E-DT B3GALT5 NUP160 AGPAT5 FARSA GPR20 RANBP3 ACOT8 HEATR5A
ICA1 KREMEN2 BRI3BP EXOSC10 RBM6 COX6C OR6A2 PPP2R5E PDLIM4 PRSS54 KCNJ18 RECK GPCPD1 CMTR1 GTF3C6 MAN1A1 NUP85 ANP32B ARHGAP11A NYX MRPL22 NBPF15 RTN1 NDUFA5 RDH13
IGFBP2 PISD ONECUT1 PRG2 S1PR5 MIR302A NDUFAF3 ASH2L POLR2J3 PFKFB4 CFAP221 ARL2-SNX15 CCDC25 MATN1 KCNC4 ARID1A DHRS7B NFX1 PAX9 CCR10 ADAMTS7 ATP8B1 MIR142 OR6B1 FERMT2
AK9 FGF21 ABCB4 KLHL32 PGAP2 OAS3 ZNG1E EXO1 FAM76B LOC100506472 NAE1 PIM2 EOGT GSTM2P1 GDF7 RPL6 PLOD2 SH2B2 HNRNPA3 COPRS IL1RAPL1 KIF7 HK2 MMS19 SDAD1
PYY MIR4529 NOL10 RELL1 LOC100132356 NOTCH2NLA NIBAN1 CIDECP1 LIAT1 IRS2 IFI27L1 RAD1 FLNB ALDH2 RASA4 KCNJ3 GLA DNAJC27-AS1 GAB4 PTPRB ATP2C1 KRT6A NKAIN1 ETV2 LINC02381
HBA2 CCL25 CNOT1 ACVR1 BAGE RDH10 MIR4633 AMACR MT1X ITPR1 GSAP NRP2 RAD17 CCDC28A MAN2C1 NKAP ABHD17A ABHD14B KIFC3 COMMD3 SCARB2 FBXO11 NAF1 BRINP3 P2RX6
GRTP1 EBAG9 FCGR2A PTGDR LIF NOVA2 PADI4 RPS6KA3 FAM8A1 RNASEK AURKA CYP20A1 MIR450A2 ATL3 PCYOX1 MSC PCSK6 CHEK1 NRBF2 SEPTIN9 CFAP57 AP5M1 HOXB4 ECSIT ADAR
AFDN RELA FBXO15 SCAMP3 KMT2A AADACL3 MOSMO KNSTRN MYLK2 RENBP LHX1 GLRX5 ABCF3 MIR4722 PRR18 LDLR FOXO3 PPP1R2 ETV7 CNN3 C3orf80 NEIL2 EXOC8 NEO1 GABPA
DNTTIP1 IL1A CTSC MYOM1 ASPHD1 HERPUD2 CUTA HDAC1 SGO1 HINT3 PHOSPHO2-KLHL23 IFITM5 DIABLO AAAS FAM180A FGFR2 ATAD1 GVINP1 COL4A5 EDARADD BCL7C EFCAB13 FKBP15 GALNTL6 EIF2B5
PALB2 HIGD2A AVL9 ALDH1L2 FNIP1 NSMAF MYL12B PI4KA MICU3 PWP1 CHN2 KIF1C LOXL4 B3GNT3 ASPDH NANOS3 PPBPP2 COG3 PAGE4 PROKR2 LRP12 PHF7 CACNA2D2 EPPIN AFF4
LLPH MIR4513 BAZ2A LIMD2 MIR9-2HG SELENOI LAMB2 HSP90AB4P FKRP HEY1 MPC2 CSNK1A1P1 SDHAP2 SELENOK NDUFA3 CLMB GCOM1 SEPTIN11 BTBD1 B3GLCT CRCP REEP2 CAPS2 RELN DNM1L
SHANK1 DOHH HAS3 PIEZO2 NFATC1 NOCT IRF2BPL SEMA3A CCZ1 RIDA SENP6 RNFT1 PARD3B DPP8 RNASE8 CGN PPIL6 PLEKHH1 MIR4644 BAZ1B NCCRP1 CCT4 IL13 BEST4 FAM90A1
PRRG2 MTO1 OR1L3 SEC24B MMP28 FKBP3 PPP1R37 DMC1 ELAC2 GSR RRP12 LUC7L2 INE1 FBXO24 CERK EVI5 MIR3655 NAPSA OBI1 HSF1 PLAAT4 EML1 BABAM2 RSRC2 DVL3
ENTPD5 KIF22 PLPP3 RDH5 DYNLRB1 PYDC1 MEGF9 HSPE1-MOB4 ALKBH3 RAB6A MIR4665 SFSWAP PINK1 MECP2 IQCK LOH12CR2 CCDC59 FAM135A INTS15 DZANK1 CCNB1 LMO3 GNS RNF187 PDCD7
RNF138P1 CECR7 DNAAF9 DIDO1 MRPS6 HSPA5 NGRN NOTCH2 KIF11 CCDC66 MIR3714 EEF1AKMT2 ATXN7L2 ABHD1 EIF2AK4 C19orf25 IREB2 RNF181 NUP42 KLHL18 ALK MRPL45P2 CSNK1G2-AS1 EFS NDUFAF6
NME4 RGS16 HPF1 MTMR2 DHRS12 CEP120 HAP1 RAB3A NUCB1 MRPL37 RIT1 ARPIN NUDT16L1 ATG4B FAM219A DSC3 MAGEA8 VXN BRD4 B4GALT6 OTUD5 APBB1 FAM215A PLAAT2 ORAI3
SH3BP5L APOC1P1 NAV1 ARL1 GADD45B CDK6 KCNH5 PTK2B DMXL2 PPCS ATP6V1A ABCA17P KDM8 OSER1 COL1A2 KDM4C CORO1A PLIN4 LCLAT1 CTSB R3HCC1L KLHL28 LRRC4B PLEK2 PLEKHA8P1
CD3D KPNA1 SDE2 PAK1IP1 PKM SHC4 FLYWCH1 GPR85 NRG1 ASNSD1 H2AC20 DNAL1 CALM2 DDX10 RPL17-C18orf32 CCDC7 ERCC4 NIPSNAP2 KRTAP5-4 NFE2L1 BASP1 ATP6V0E1 SERPINB13 ARL2 CD46
PRRC1 FAIM2 ADCYAP1 BEX1 CYSTM1 ERGIC2 HTR3C DNMT1 ODR4 DDIT4 LRRC31 FITM2 HAND2-AS1 DCT RASL10A ADAM23 PDCD11 PAPSS1 PACSIN2 COPS2 ANKRD65 KIAA1958 TESMIN OR5AU1 LRRTM1
RHBDD3 GLRX3 CHDH EXOSC3 PYROXD2 MVD CYTL1 SKIL NTN3 HMX3 PAIP1 KANSL1L APOBEC2 PGR LOC339166 MIR3975 GALNT4 BCAP29 PCCA REREP3 MBNL1 CHMP5 FABP5P3 ILDR2 EIF2B3
MIR1284 CATSPERD DUSP22 FAM24B-CUZD1 CTDP1 NDUFB7 SLC16A1 ACVR2A SLC17A6 TMT1B ACVR2B CD3G LINC00526 KCTD3 FAM193A NEUROG1 PTRH2 PPRC1 RWDD3 H4C4 PIGF HEATR3 MIR3178 RPL21 AP2B1
MIR4710 AMOT C1GALT1C1 KANSL3 PKD1L2 IKZF5 CLDN1 ATM MAPK6 CNKSR3 FTSJ3 PALD1 NUAK2 AIRIM FGFRL1 RASSF5 HYMAI C9orf40 MLLT10 ASPHD2 LALBA PSMB10 DDX20 EMX2 KRT85
PRMT6 SEC63 ETNK1 MIR4269 MOB3B PABPC4L PLCXD1 SKA2 NCOA5 PHF5A PRKCE ANAPC13 FNBP4 NCAM2 FAM217B RNF149 LNP1 INO80E RPS20 OPA3 FBXO45 LINC00313 DNM3 MIEF2 MIR3196
GADD45GIP1 MRPL52 PFN2 SIGMAR1 PARD6A MIR2116 GDF6 CCDC83 SHC2 ELOVL3 RBM47 KLF4 PTPN13 C20orf173 BRD3OS NOP16 RIMKLA PCNX1 CYBC1 ATP6AP1 MYG1 PRR12 CAP1 PLAU NAT9
LENG9 HDAC2 MED30 PRCP GBA1 SEC61A1 NRG3 DOCK11 BZW2 FUT6 NDUFS3 IQCE MIR138-1 MIR1204 PIGA FCN3 OMP LINC00242 PRIMPOL FN3KRP PBXIP1 CALM1 ANKRD12 LOC100506083 PRRT1
PCM1 EFTUD2 NTN1 NDUFV2 PYROXD1 MARCHF9 EFCAB10 CPEB3 DDX1 NECAP2 GNPDA2 LGALS1 NECAB3 RHBDL3 B3GNT5 CDIPT COQ7 MTIF2 LNPK DSTN CFAP144 CHP1 MATN3 RNH1 NFIA
MTRF1L CR2 LOC286190 CLU MPRIP RAB5A GMDS EML5 RTF2 RBM23 ESCO2 APBA2 HSF2 DNAH5 LTBP2 CSF3R GLE1 RAET1L MIR4716 IQGAP1 GAB3 SELENOM POFUT2 GGA3 DUS2
HMCES PDCD6IP EPC2 CHGB KRIT1 LHPP ACO1 MIR593 PSMC1 AMER3 NRDC KCNH2 PLXNA3 BCAR4 LOC90246 MUS81 ONECUT3 RNF19A METTL22 AMMECR1L LTBR ANKRD24 OR1B1 PLSCR1 CHID1
NRADDP KAT6A ARF6 DUSP19 ARFGEF2 RNMT OR10A3 DNAJB8 RANBP3L C1QA BIRC5 EXD1 MARCHF5 DZIP3 ERVFRD-1 ACOT11 AMZ2 BTN2A1 RALGPS2 SEMA4F MLEC GFRA3 GBP2 MCM10 DDX55
PCIF1 KRTAP10-5 ROBO3 RP1L1 CWF19L1 KYAT3 CEL OSBPL11 APOBEC3G MLANA BNC2 OSBPL3 GNAI1 KLF12 ERG28 COL14A1 C17orf107 C6orf62 LONRF2 ADAT2 ALKBH8 METTL4 GPR150 EIF3I COL23A1
ATIC RAC1 MAPK7 PNPLA4 CCDC136 GGA2 METTL8 DDIT4L SEPTIN2 FAAP100 AANAT DTD1 LEMD2 CDC42 MIR365A OPA1 ATP5F1A MAPK8IP2 MRPS10 FIBP RLF ADAMTS9-AS2 ALG3 MIR922 ARRB1
CIBAR1-DT CETN4P RASAL2 CSGALNACT2 IRAG2 BORCS5 CACNB1 ANO1 C20orf141 SERPINB9 N4BP2L2 MIR662 CWH43 CLPTM1L AKAP7 ICMT MIR338 SKAP2 GOLM1 LARP1B COX6B2 HAUS5 GRB2 PHF2 NME9
PTP4A2 AZI2 HS6ST3 RASD1 LGR6 PRR14 LOC100132077 NFKBIE CRX KIF3A RAVER1 PMS1 MIR302B EBF4 PAK1 KREMEN1 NAPRT RHPN2 NPC2 PFKP RBPMS2 ARIH2 RNASE4 AK3 RMDN3
LINC00163 GDA RAB31 METTL5 SNHG29 LRFN5 MOSPD3 DEFB133 PLPP2 LOC91450 MTPN MLF1 PKP4 NRCAM RNF125 POLG2 EIF2S3 QTRT1 KRCC1 CEP78 UTP25 CDKN1C ARMCX5 LINC02860 ERI2
AGPAT4-IT1 DOP1A GPD2 H4C12 MIR4526 ARID3B PTBP1 CAPRIN2 CPLX1 LOC388553 MIER3 LOC100129617 LOC100505478 ADNP NEFH MIR212 BLOC1S1-RDH5 PLAUR PRM3 BCL9 MARCHF8 FBXO22 FBXO22-AS1 TMEM272 IFITM10 LOC100288974
FEZ1 MYOM3 DNAJC9-AS1 FLJ40194 RNU11 HDAC3 PRSS48 DBI BCL3 ARNT C22orf46P ACSL6 EMG1 FKBPL GPRC5C PRDX4 MARCKS SEC24D VCF2 RYR3 EIF3L CDK1 EMP2 CDH18 SEZ6L2
OR4K5 SERPINB6 PPP1R14D FBXL19-AS1 KLF9 NUP188 LYPD6B SFTPD RNF113A PPM1K MIR4755 ADCYAP1R1 PM20D2 IKZF2 NIBAN2 CASKIN1 CARD8-AS1 ABCC1 RAD50 LOC100132831 ADK DHFR LAMTOR1 ANP32E OLFML2A
RARG LZTS2 ANG CD55 ENO1-AS1 DEFB135 ASPM DNAJC8 RSPH9 CDK4 RBFA SPINDOC ERICH6 PLCB4 PHF23 ALDH1A2 JADE1 GRP GIMAP4 BLOC1S5-TXNDC5 FOXO4 NLK FGD1 MLXIP PRTFDC1
GOT2 KLHL26 BBS12 HRCT1 NBL1 IPO5 MIR1324 LDHC RCSD1 HJURP NDUFAF8 RPL37 HHATL CTU2 AHCYL2 GTPBP10 RAN CDC42BPG MCM4 CFLAR LINC02693 PRKAR1A BMP2K EBI3 PSME3IP1
ATXN1L RTN2 MIR210 HERC1 IFNAR1 MYORG AHI1-DT C19orf48P LRRN1 LOC100287042 BANF1 CLN5 OTX2-AS1 SESN1 PABIR1 SFT2D1 PPARGC1B LRRC57 GTSE1 ADCY6 P3H4 GLYCTK EID2B HERC6 NEDD9
PPP1R9A EBPL RTL8C INO80D COL13A1 FOXA3 RUSC1 CCT6A3P DHX58 ATP5PF HNRNPUL1 C3 KLK4 ATP5F1C COG5 CDKN1B MIR4427 PRTG SERTAD2 LOC646626 PTPRD GSK3B NOPCHAP1 SFMBT2 PNMA3
CYP2R1 ERCC5 MT1H MIR382 GUCD1 MCHR1 OSBPL6 PAX3 GTF3C1 OGDH MIR4523 CEBPB RIMKLB EIF4H EWSAT1 EYA3 ACTL10 POP1 MIR2110 CNOT2 GPHN KLHL27 GPR158 MIR4658 AATF
MIR4783 KHNYN MCCD1 DDX28 MIR423 MIR144 KCTD7 FBXL2 NAXD ASB3 ABCG4 SCYL3 POU2F1 OLFML2B MIR4311 IMMP1L PAQR4 EEPD1 EPX PHACTR4 EPHB4 MBNL2 BTBD19 CDC34 PIR
MTFR2 P3H1 KLF6 CILK1 NFS1 OR51A7 MRPS25 TENT4A RRM1 PKD1 FOXG1 MIR4734 DHODH DUSP21 NACA ALG1 SDS B4GALT7 KLHDC7B CCDC134 BLZF1 MIR3065 H2AC15 GNG5 PYGO2
S100A2 RPAP1 RMND5B CWF19L2 PLA2G12A PRKCG INTS13 ZNF473CR HDAC10 RAI1 RFXAP NUP58 COPG1 OSBPL7 RBM14-RBM4 LTO1 PIGR RCOR2 CIC TMEM250 LOC729950 EXOG CHTF8 IL22 GATC
AAMDC MIR148A NDUFB8 PSMB3 GPRIN3 HNRNPC HSPA4 GARIN1A NOMO2 DRG2 RWDD4 CHD3 GABARAP PPP1R14A LENG1 PYCR2 PLPP1 NAAA DPYSL5 MIR4729 LMO2 LRRC20 GORASP1 C1QL3 MAMLD1
RICTOR ARHGAP1 EFL1 CFL2 FAM86B1 SLF2 LINC01963 PRSS23 DNAJC16 CDC25B HSPB2-C11orf52 NTSR1 CDK20 CYTIP NR2F6 MIR21 SH2B3 DSP MCMBP C12orf56 PHKA1 ABHD8 ENDOD1 FAM120A2P FAM120C
APC2 PSMA1 FZD10 CYP4V2 ALG13 CCR1 AASDHPPT ATP6V1D RASGEF1B MORN3 POLA2 RSBN1 CDC42SE2 C1QL1 CHD6 GTF2B SAMD1 CARS1 RELB FLJ16779 ADCY2 CCDC138 FAM201A CTBP1 APRG1
CCDC169 CUEDC1 FTX CARD11 CTIF MINK1 ICE2 LGR4 FAM117B FAM184A SFN PDGFRA EME1 DGAT1 POLDIP3 SPMIP4 PIGY PATZ1 DNAJC27 ACER3 FAM171A1 CHRNA1 BICD2 ACSM3 RBMX
MPP7 PECR MAGEC1 RETSAT SIGLEC7 MIR2276 CALM3 ELOVL2 S100A13 SCRN2 SLC71A3P ITM2B LINGO4 CCDC154 BCL2L13 ITGB4 MIR4467 LOC100506207 C17orf100 RRAGA PCSK9 DCP1B MIR9-1 GRB7 ELAPOR2
DVL2 CCT3 GLCCI1 POLA1 SERPINA12 HAUS3 CCSAP GRK6 MSRB1 GALNT6 MRPL18 EFNB1 DNAAF1 CHST12 C5orf22 MTERF2 NSMCE3 RASL11B AP1G1 EIF4ENIF1 CNOT8 RAB14 CIDEA RBM26 LOC728175
RIPOR1 LOC284023 NUP205 CCDC148 AGPS HSF2BP GALK1 MCM5 RPS14 R3HCC1 BTN1A1 VPS35L CDK5RAP3 KHDC1 CCAR2 PPP1R15B MIR4744 SEPTIN7P2 CFAP141 APIP CFAP70 C6orf89 NKIRAS1 ASB15 DHX34
CCDC69 DPF2 SGSM3 GTF2H1 ARMCX3 MIR4273 KIF5B IL18BP NPR1 KRT75 CAB39L LOC389906 RPL13AP5 LSM14B NCBP1 PCK2 ADAM9 HES7 POLI HSDL2 SLAIN2 OR6T1 MIR302C GRAMD1A ANXA5
RARS1 CDH2 ASIC4 JDP2 DNAAF8 CDK2AP1 PROS1 LYPLAL1 SCARNA2 PRKCB PEX16 NPFF SPRING1 TSLIG2 KIZ POLR2M MAU2 PBX4 PRMT5 LINC02880 MINDY2 GTF2F2 MEX3A AP3S1 HTR1B
POPDC1-AS1 TSLIG3B MIR636 OLIG2 CRTC2 ABCB10 QTMAN SCAI PRMT9 MC3R PET100 PDE4DIP SH3GLB1 C2CD3 CCDC47 COL2A1 SF3B4 INIP FBXO17 MIR4766 NYNRIN KRTCAP2 RPS3A HHIPL2 CYP2S1
PAFAH1B2 LPCAT1 SGCE NME7 RPL23A RASGEF1C BBIP1 MIR1275 DRAM2 OR5B2 PILRA LOC728739 NKX2-2 H4C1 HSPB9 EMC8 AURKC KRT13 PAQR8 IL7 KCTD6 AAR2 NOC4L DEPP1 PPIL1
FANCE DMWD EIF2S2 MAML3 PITPNM2 BNIP3L LRRC8C CHAC2 RNASET2 MIR329-1 CWC22 DAP PHETA2 NAA60 MRPL35 MCM3AP GRK4 NDUFAF4 IGF2BP3 MIR502 NCOA6 BCL2 RTL1 HSP90B1 PLS1
KIAA1586 SEC13 KCNK15 CPEB1 MPC1 PPFIA4 CFL1P1 LOC100129361 MBLAC1 DNAJC28 PTPDC1 MYL4 ADD1 BCKDK ARL2BP RHOV NOL6 ARF4 RAP2A CD180 ECI1 PCNA-AS1 PLAA MOB2 IL11
HOOK2 NDUFAF2 CSNK1G3 SKP2 ETAA1 RHOT1 ELK4 POLQ FDX1 ARHGAP26 RAB12 BAHCC1 ARHGAP42 CRYM ZNG1B RNF150 EHD1 PPP2R2C NIM1K HIF1A-AS2 IGFBP6 MRPL46 CBLL1 NDE1 PPM1N
GINS2 GOLGA5 MIER2 ADAM10 ANKRD36 LATS2 LOC100289495 PFN4 FAM86FP DACT1 SERINC3 KRTAP10-2 ID2 MLKL NPAS1 MST1 ASXL1 LINC00112 ANKZF1 CSF1R SEM1 CD101 EPHA4 CCNT2 ACTR2
PSMA2 DHX37 LRRC3B MIR718 HCN3 POMK NEDD1 CREB3L4 BRAF LOC399715 MSH3 MIR574 ASB8 PRKAA1 RPS6KA4 DNAI1 HPS6 FAM220A FCMR GLMP ADO CCDC63 PLA2G2D CRTC1 CUL4A
CIMAP1C HTR1E GPR151 GFRA2 BTC MAGEE1 RNF126 PRKAA2 MIR378D2 MIR4472-2 RABL3 MAGI2 MAPK12 PON2 OR10AD1 MIR4437 KRTAP19-8 PSTPIP2 CEACAM21 MIR4787 MIR548N SAMHD1 ATP8A1 ARPC2 ASPRV1
MYO6 FHIT ERO1A LOC441204 SAFB2 EDRF1 FBXL4 KTN1 PROX2 MRPS24 DPPA4 PRDX6 PRDM5 INHBC PAPPA PIH1D2 BRF1 PRSS30P OR1K1 CYP4F22 CLOCK SEC22B LAPTM4B LOC100506469 LRRIQ3
PLCXD3 HDGFL3 CHCHD10 RANBP6 NUP107 JPH1 HIF1A ADGRB1 CADM2 CIMAP1A MRPS34 RPS2P32 POMP MTMR10 FBXO36 GYS1 GATA6 SEPTIN7P9 PUF60 MIR3912 MYO15A PARP16 RFFL LSM1 CHRNA7
GRK3 MSH6 INSYN1 ID4 KRT18 LPA CITED4 EREG FBXO32 DHRS3 PPP1R3B AXL PRDX2 MPI CDKN3 ADCY9 LINC00240 MMEL1 GLRX2 APOC2 RABGAP1L CHIC1 HEXA HIGD1C PGLS
CST2 CDKN2B-AS1 CEP135 KCTD12 NFATC3 INPP5K MIR1537 PMVK PRF1 LCMT1 NUP210L SFPQ CAAP1 NIPSNAP3A PTTG1IP NHSL1-AS1 BRWD3 SEMA6B MSLN BTG1 POMZP3 CREG1 MIR541 LINC00307 MEX3C
NBEAL2 H2AZ1 RPL24 DAO HIGD1B DENND4B MSANTD4 C1orf159 NFAT5 L3MBTL1 ECI2 CCNE1 SGTA FOXN1 RPS6KC1 ATP6V0B BLTP2 GTSE1-DT DCLRE1C ARK2N PABIR3 MIR4798 LCA5L PEG10 OLMALINC
FAM199X LRRC3C ATN1 FAM120A CENPU OTUD1 DPH6 IRF2BP1 MAD2L1 DHFR2 AHCY CYTH1 PLK3 NCMAP MAP4K5 OR56B1 MIR410 RILP SCYL1 FHDC1 REXO2 POLR2B SLC12A2 CPA1 CBR4
MIR3128 MAPK8IP3 DNMT3B NEUROG2 CCNK DCTN2 BRCA2 MFNG LOC284080 CDC26 ISL2 TRIR PHF20L1 SLAIN1 PEMT MRC2 CD81 SF1 TAMALIN PCDHGA11 PLEC FAAP24 RRAGC PXYLP1 COX5A
MIR1469 CCDC82 GSTM4 H3C13 LOC100507501 CYTH4 LINC01465 PDIA3 MANBA CYTH2 IL23A RGS9BP AKNA PCED1B FCHO2 C17orf67 ATPAF2 AFAP1L1 PARPBP EHHADH MIR1539 POLM ATRN NHLRC3 MAN2A2
FADS6 FSD2 RD3 MIR675 SLC18B1 ARL11 ATG101 CRY1 LRRC8A ANKRD30BL APOA1 CD69 IP6K2 ATP8A2 PDPR EMC6 GUF1 CLC MIR4489 HPCAL1 DDX11L2 BRD9 ATG5 OR2A14 AFG3L1P
RBM26-AS1 PTENP1 NRN1L CD48 OPHN1 MIR4659B RHOB SESN2 MVK HCRTR1 SAPCD2 FOXJ3 LOC728743 CCR4 P2RX4 CTCFL RFX7 MYLK4 PTK7 PMS2P2 CHD4 MIR449A SETD9 MAN2B2 AOPEP
ADAMTS15 NUP62 LOC100505841 BATF2 CKAP4 HSPBAP1 RNF103-CHMP3 RFX2 RNF122 JPT2 DOCK2 CSKMT RETREG1 PLXDC2 CTDSPL DNAL4 ECHDC2 ARB2A LOC220729 CGREF1 GARIN5B EFHC1 BAALC-AS2 RRS1 LOC442497
MIR504 RRP7BP AQP10 MIR612 ALKBH2 LIPC LRRC37A3 CAVIN2 RAD54B IL5RA CRIP3 GABRA5 KPNA6 MAGED2 ABHD3 RBBP7 DNAJA3 MAPRE3 DOT1L PSMD7 GPR61 RNF111 GABPB2 DSEL CEP68
POLR3C RUFY2 IVNS1ABP RANGRF GPR148 HSPB2 DAB2IP NLGN2 NFASC H1-0 H2AC7 PEF1 MBTD1 OR6Y1 RELCH NRAS NBPF3 HNRNPM GAL HIBADH MIDN FAS-AS1 CCT2 CTSV CEBPZ
POLR3K OLFM2 CLLU1 MYL5 NOL8 MFF GLG1 FBXO3 INTS4 SAE1 GJB4 ERMAP PTOV1 ITM2C GNAI3 SEC24B-AS1 CFAP68 PAGR1 HOXD8 GLYR1 SPMIP3 MYO1F LINC01558 CIMIP2B ART5
IRF9 IFI6 DHRS4 SAMD11 CA5B DEPDC1B EEF1D MGAT2 DTL NPLOC4 OR1J1 DIAPH1 PROSER3 PALS2 DND1 CASP2 PTPN18 HSPBP1 CFLAR-AS1 DMRT3 RASGRP4 PRDM8 EIF4G2 GALK2 LSM4
FPGS KLF5 RBM12 CDH13 PRKRIP1 LOC649133 HCG26 ANKRD40CL ARG2 GMIP MIR1238 LINC00115 NAA16 CNTROB AHCTF1 CASP8AP2 LRP1B ABCF2 FGFR3 ZFTA ITGB1BP2 MIR542 CRPPA CELA2A NAA38
KRR1 SF3B6 FERRY3 RACK1 NXF1 HGSNAT FAM86DP CRELD1 GCA DNAJC18 RPS6 HCRTR2 LOC643339 AFAP1-AS1 INPP5J OGA SLF1 CHMP4B RAB3IL1 ATP11A COMMD3-BMI1 NPDC1 PSMA8 GPBAR1 APOA5
LCOR MTREX MOK LOC400655 FBXW4 DKC1 RNF123 NAMPT PLEKHM2 LAMC1 CBY3 GSTA4 SH2D3A BNC1 RAPGEFL1 PALM PRPH2 RWDD2A NLE1 GBX2 KLHDC10 POPDC1 GGTA1P CCDC141 ICE1
GPR101 CACHD1 FZD5 SFT2D2 ESD LINC00319 TOGARAM2 HCG18 ATXN10 TENT4B PRKACA ASCL1 PRRC2C PRR35 NCAPH FIG4 RYK DCPH1 LOC100129083 LRP2 ACTR1B NDUFS8 CYMP NIF3L1 GABRQ
PHGR1 ITGA3 RCHY1 GYG2 EXOSC5 NR3C2 KIF24 INTS10 ALDH4A1 CTNNBIP1 CLRN2 ARHGEF6 RBM3 MEIS2 GUSBP1 NXPH3 MIR4656 CHRNA3 ERV3-1 CXCL16 SCAND1 METTL16 PTDSS1 ANKRD18A GALNT2
CXCR4 MIR1307 PRSS58 CADM4 EVA1B PHLDB3 AP2S1 PWP2 NCAPG2 BCAR3 ACE GALNT7 HSH2D DLX3 AGPAT4 SLC13A4 MIR200B RABEP2 ORC6 ABCE1 NDUFC2 CASP9 WDCP COX7A2 GPR63
MCAT LOC100130700 CD300A PPP1R2C SPACA9 MIR3613 COL4A1 RABGGTA PLEKHH3 IMMT CPNE2 ANKRD36B PRPF6 FBL NKX2-8 POM121 MSTO1 CYB561 MIR658 OTUD6B NCKAP1L MAP3K8 C1orf74 CKAP2 ANKRD53
CNIH1 CHRNA5 ARHGAP18 LOC730668 E4F1 DCUN1D1 RSPH4A PRR15L PTER MIR4274 IFNAR2 CACNB3 MIR550A1 PTTG1 MYL12A
